Disease: megabladder, congenital
Species: Homo sapiens
Database: GenCC gene-disease validity submissions
Identifier: MONDO:0032879

Genes (1):
- MYOCD (myocardin): limited (autosomal dominant, Labcorp Genetics (formerly Invitae)) PMID:3153549 PMID:31513549; limited (unknown, Labcorp Genetics (formerly Invitae)) PMID:18852265 PMID:25363768; strong (autosomal dominant, PanelApp Australia) PMID:31513549 PMID:35005812; strong (autosomal recessive, PanelApp Australia) PMID:31513549 PMID:35005812
